Gene list: ATPase activity (GO:0016887)
Species: Danio rerio
Database: FishEnrichr library GO Molecular Function 2018
Set type: genes annotated to a Gene Ontology molecular function

Genes (120):
- kif16ba (kinesin family member 16Ba)
- kif5bb (kinesin family member 5B, b)
- kif22 (kinesin family member 22)
- kif1ab (kinesin family member 1Ab)
- kif15 (kinesin family member 15)
- dnal4b (dynein, axonemal, light chain 4b)
- dnah12 (dynein, axonemal, heavy chain 12)
- kif26ba (kinesin family member 26Ba)
- kif5ab (kinesin family member 5A, b)
- kif20ba (kinesin family member 20Ba)
- hspa14 (heat shock protein family A (Hsp70) member 14)
- get3 (guided entry of tail-anchored proteins factor 3, ATPase)
- kif26bb (kinesin family member 26Bb)
- srcap (Snf2-related CREBBP activator protein)
- dnai1.1 (dynein, axonemal, intermediate chain 1, paralog 1)
- hsp90aa1
- kif5ba (kinesin family member 5B, a)
- zgc:56231 (zgc:56231)
- kif7 (kinesin family member 7)
- kif23 (kinesin family member 23)
- pex1 (peroxisomal biogenesis factor 1)
- hsp70
- kif21a (kinesin family member 21A)
- dnah5l (dynein, axonemal, heavy chain 5 like)
- kif4 (kinesin family member 4)
- kif5c (kinesin family member 5C)
- atad2 (ATPase family AAA domain containing 2)
- mlh1 (mutL homolog 1, colon cancer, nonpolyposis type 2 (E. coli))
- kif5aa (kinesin family member 5A, a)
- nsfa (N-ethylmaleimide-sensitive factor a)
- kif26ab (kinesin family member 26Ab)
- dync2i2 (dynein 2 intermediate chain 2)
- dnah9l (dynein, axonemal, heavy polypeptide 9 like)
- pex6 (peroxisomal biogenesis factor 6)
- si:dkey-26i13
- kif3b (kinesin family member 3B)
- ino80 (INO80 complex ATPase subunit)
- nsfb (N-ethylmaleimide-sensitive factor b)
- kif3a (kinesin family member 3A)
- vwa8 (von Willebrand factor A domain containing 8)
- kif1c
- kifc3 (kinesin family member C3)
- katna1 (katanin catalytic subunit A1)
- kifc1 (kinesin family member C1)
- hspa13 (heat shock protein family A (Hsp70) member 13)
- dync1i2b (dynein, cytoplasmic 1, intermediate chain 2b)
- kif25 (kinesin family member 25)
- kif21b (kinesin family member 21B)
- kif2a (kinesin family member 2a)
- dnai2b (dynein, axonemal, intermediate chain 2b)
- afg1la (AFG1 like ATPase a)
- mlh3 (mutL homolog 3 (E. coli))
- kif14 (kinesin family member 14)
- vps4a (vacuolar protein sorting 4 homolog A)
- chd1l (chromodomain helicase DNA binding protein 1 like)
- si:dkeyp-86b9
- dnah5 (dynein, axonemal, heavy chain 5)
- dnah1 (dynein, axonemal, heavy chain 1)
- nvl (nuclear VCP like)
- ruvbl2 (RuvB-like AAA ATPase 2)
- dync2i1 (dynein 2 intermediate chain 1)
- dnai2a (dynein, axonemal, intermediate chain 2a)
- vps4b (vacuolar protein sorting 4 homolog B)
- afg1lb (AFG1 like ATPase b)
- atp2a1 (ATPase sarcoplasmic/endoplasmic reticulum Ca2+ transporting 1)
- dnah3 (dynein axonemal heavy chain 3)
- si:ch73-375g18
- dnah2 (dynein, axonemal, heavy chain 2)
- pms1 (PMS1 homolog 1, mismatch repair system component)
- kif19 (kinesin family member 19)
- kif20a (kinesin family member 20A)
- katnal2 (katanin p60 subunit A like 2)
- kif11 (kinesin family member 11)
- si:dkey-96l17
- kif13ba (kinesin family member 13Ba)
- hsc70 (heat shock cognate 70)
- si:ch211-63b16
- kif13a (kinesin family member 13A)
- kif26aa (kinesin family member 26Aa)
- dnah7 (dynein, axonemal, heavy chain 7)
- si:dkey-4p15
- si:ch211-199o1
- pms2 (PMS1 homolog 2, mismatch repair system component)
- kif17 (kinesin family member 17)
- vcp (valosin containing protein)
- dync1i1
- spast (spastin)
- atp5f1e (ATP synthase F1 subunit epsilon)
- fignl1 (fidgetin like 1)
- hspa8 (heat shock protein 8)
- dynll1 (dynein, light chain, LC8-type 1)
- katnal1 (katanin p60 subunit A like 1)
- dync1i2a (dynein, cytoplasmic 1, intermediate chain 2a)
- atad2b (ATPase family AAA domain containing 2B)
- kif13bb (kinesin family member 13Bb)
- kif6 (kinesin family member 6)
- hsp70l (heat shock cognate 70-kd protein, like)
- kif1b (kinesin family member 1B)
- kif3cb (kinesin family member 3Cb)
- cftr (CF transmembrane conductance regulator)
- si:dkey-157g16
- si:ch211-257p13
- stard9 (StAR-related lipid transfer (START) domain containing 9)
- hspa5 (heat shock protein family A (Hsp70) member 5)
- afg2b (AAA ATPase AFG2B)
- tdrd9 (tudor domain containing 9)
- fign (fidgetin)
- cenpe (centromere protein E)
- dnah6 (dynein, axonemal, heavy chain 6)
- kif18a (kinesin family member 18A)
- kif16bb (kinesin family member 16Bb)
- hspa9 (heat shock protein family A (Hsp70) member 9)
- ola1 (Obg-like ATPase 1)
- kif2c (kinesin family member 2C)
- dnai4 (dynein axonemal intermediate chain 4)
- kif1aa (kinesin family member 1Aa)
- dnal4a (dynein, axonemal, light chain 4a)
- zgc:136908 (zgc:136908)
- kif20bb (kinesin family member 20Bb)
- dync2li1 (dynein, cytoplasmic 2, light intermediate chain 1)
